Organism: Homo sapiens
Source: Harmonizome dataset DisGeNET Gene-Disease Associations
Set type: disease
Association: gene-disease associations curated from genetic association studies
Measurement: genetic association by data aggregation from genome-wide association and other genetic association studies

Genes (7):
CBX2 CYP11A1 DMRT1 LHCGR MAP3K1 NR5A1 ZFPM2

Gene set: 46, Xy Sex Reversal
Link: https://www.disgenet.org/browser/0/1/0/C2751317
